GO term: regulation of ERAD pathway
Species: Bos taurus
Database: Gene Ontology annotations
Description: Any process that modulates the frequency, rate or extent of ERAD pathway.
Identifier: GO:1904292
Synonyms: regulation of endoplasmic reticulum-associated degradation
Parent terms: is a regulation of proteasomal protein catabolic process; is a regulation of response to endoplasmic reticulum stress
Regulates: regulates ERAD pathway
Child terms with annotated genes: negative regulation of ERAD pathway (7); positive regulation of ERAD pathway (9)
Aspect: biological process
Evidence codes: IEA electronic annotation

Genes annotated directly (1):
- USP19 (ubiquitin specific peptidase 19): involved in, IEA

Further genes annotated to more specific terms (16):
USP13, A0A3Q1LVG5, UBQLN2, SVIP, RNFT1, RNFT2, USP25, TMEM259, UBQLN1, BAG6, SGTA, SIK2, USP14, UBXN1, UBXN2A, TMX1
